# glutathione metabolic pathway

Organism: Rattus norvegicus
Source: Rat Genome Database Pathway Ontology annotations
Evidence codes: IEA electronic annotation; IMP mutant phenotype; ISO sequence orthology

Those metabolic reactions involved in the synthesis, utilization and/or degradation of glutathione - a tripeptide that acts as an antioxidant and provides protection against reactive oxygen species. It is also used in the conjugation of xenobiotics and drugs by the phase II biotransformation enzymes.

Genes annotated directly (3):
- Casp7 (caspase 7): ISO from SMPDB
- Gclc (glutamate-cysteine ligase, catalytic subunit): IMP PMID:16183645; IEA from KEGG; ISO from SMPDB
- Gclm (glutamate cysteine ligase, modifier subunit): IMP PMID:16183645; IEA from KEGG; ISO from SMPDB

Genes annotated directly: IEA from KEGG; ISO from SMPDB (8):
Anpep, Ggct, Ggt6, Gpx1, Gsr, Gss, Gsto2, Oplah

Genes annotated directly: IEA from KEGG (41):
Gsto1, Gsta2, Rrm2b, Gstm1, Gpx3, Ggt7, Gpx2, Gstm6, Mgst1, Gpx5, G6pd, Gstm5, Gsta3, Gstz1, Gpx4, Idh2, Gpx8, Odc1, Txndc12, Rrm1, Rrm2, Gstk1, Gstm4, Gpx7, Gstp1,
Gsta5, Mgst3, Gstm3, Gsta4, Gstm7, Gpx6, Gstm2, Srm, Gstt1, Idh1, Mgst2, Lap3, Ggt5, Ggt1, Gstt2, Gsta3l1

Identifier: PW:0000134
Parent terms: is a metabolic pathway of other amino acids; is a metabolic pathway of cofactors, vitamins, nutrients
